# sphingomyelin phosphodiesterase D activity

Organism: Xenopus tropicalis
Source: Gene Ontology annotations
Aspect: molecular function
Evidence codes: IBA biological aspect of ancestor; IEA electronic annotation

Catalysis of the reaction: H2O + sphingomyelin = ceramide 1-phosphate + choline + H+.

Genes annotated directly (1):
- smpd4 (sphingomyelin phosphodiesterase 4): enables, IEA; IBA

Identifier: GO:0050290
Parent terms: is a sphingomyelin phosphodiesterase activity
